POU2F2 (POU class 2 homeobox 2)
Homo sapiens, ChEA3 tissue library, upper GI

Content: genes co-expressed with the factor in samples of this tissue

Co-expressed genes (300):
SIGLEC7, MS4A7, PLD4, TFEC, LAIR1, GPR183, FOLR2, TYROBP, DOK2, AIF1, FPR1, RGS1, RNASE1, C1QC, RNASE6, CXCR4, CCR1, C1QA, C1QB, FCER1G, CD33, MS4A4A, SRGN, VSIG4, IL10RA,
DPEP2, CSF1R, PRDM9, TNF, RP11-548K12.2, CD300LB, RP11-101O6.2, ADGRG5, WDFY4, ADAP2, CTC-563A5.4, C3AR1, CD86, LTC4S, MRPS36P1, SCB-64M4.1, CCR5, HLA-DMA, BMS1P13, MNDA, WAS, HHEX, FTL, CD74, LYVE1,
GPR171, TNFRSF1B, SPNS3, IL4I1, GCC1, RP11-157G21.2, GMFG, MAF, RP3-522P13.1, FYB1, AOAH, CST3, HLA-DRA, ATF5, NAT1, RP11-368M16.6, FTH1, BMF, FMNL1, RNF144B, EPB41L3, HCK, RPL13P2, HSPA8P14, PLEK,
CLIC2, LRRC25, CYTH4, HLA-DRB1, F13A1, CYRIA, EVI2B, CTD-2290C23.2, PSTPIP1, GPR34, SLC46A3, HCST, HPGDS, VMO1, MS4A6A, GK, HLA-DRB4, CXCL16, RCSD1, NCF4, HLA-DMB, MAFB, CCDC152, HLA-DRB3, LGMN,
CREG1, RGS2, P2RY14, PPP1R3D, HLA-DPA1, PKD1L2, RP11-429P3.2, CTD-2396E7.7, KCNK13, MS4A6E, AF228730.13, EBI3, RP3-341D10.1, RP11-147K6.1, RPL12P31, DCANP1, KLHDC7B, ANKRD44, SCN4B, TCP1P1, SLA, MCUR1, RPS7P12, MTCO1P28, C19orf84,
HLA-DPB2, CREM, TPT1P10, AC009091.1, RPL30P7, CD36, AC008759.1, TIPE2, RP11-204K16.1, SRMS, U47924.6, RPL21P67, TRPC5, RP11-297L17.6, SRCIN1, CSF2RA, SAMSN1, PTPRC, SOX5P1, RUBCNL, ARHGDIB, LST1, GPBAR1, BLACE, PCDHA7,
CTB-60B18.23, PARVG, MANBA, AC068657.2, BID, GIMAP1, TBXAS1, CCL4L2, NUTM1, GPR22, AL049794.1, RP11-299J3.6, CELF4, GNG7, SAT1, CALHM6, SESN1, MEF2C, RP11-43D4.2, NR4A2, ITGB2, CD300A, RP11-501M7.1, STX11, IL15RA,
DENND1A, RP11-9J18.1, STAB1, BMS1P11, LAGE3P1, KLF2, FTLP3, RP4-539M6.19, ARHGAP25, RNASEK-C17orf49, CEBPB, GRM1, TTLL13, THEMIS2, NUP214, TLR1, CYBB, LMO2, CTB-47B8.5, FBP1, LY96, ALK, OTULINL, NPM1P21, RP11-24H1.1,
IER5, NPL, MAP3K8, AMPD3, GPR82, EAF2, ADA2, FTLP2, KIF17, OVGP1, NCF1B, CLDN19, DMRT1, GSAP, DRAM2, SLC4A8, ACSM2B, FCGR1A, CLCN5, CDH23, CADM1, WFDC3, RPL35P2, LAPTM5, IRF8,
ANP32BP3, ADCYAP1, CREBL2, NPAP1, SCG5, WIPF1, SLC5A12, LCP2, ATP8B4, RETN, FAM153B, PTAFR, RPL12P30, EVI2A, LRRC70, IGSF6, MB21D2, DAB2, ST3GAL1, BMS1P9, PTMAP4, GPR132, SEPTIN6, LILRB5, TAGAP,
HAVCR2, ZNF603P, NPM1P18, CORO1A, ZNF124, ADAM3A, WHAMM, RPS12P23, RP11-229M1.2, ABCD2, ASCL1, MTCYBP4, CD200R1, CNOT7P2, SCRT2, ANXA2R, FLOT1, SLC25A33, TMEM59L, MED26, PREX1, UCP2, SUCLA2P1, NCF2, GTSF1,
SNX20, TCL1A, BAG3, NTS, PRKCB, SLC40A1, ARRB2, LPAR6, INA, CCDC112, TNFRSF4, NARF, MYO1F, RP11-359H3.1, LAMTOR2, FAIM2, FCGRT, HERPUD1, DCX, CD4, DPH3, BHLHE41, RPL12P41, OR7A5, USP12
